# Trachoma

Organism: Homo sapiens
Source: Harmonizome dataset DISEASES Text-mining Gene-Disease Association Evidence Scores 2025
Set type: disease
Association: gene-disease associations from automated text-mining of biomedical literature
Measurement: association by text-mining

A commensal bacterial infectious disease that results_in infection located_in eye, has_material_basis_in Chlamydia trachomatis (A, B, Ba and C serovars), which is transmitted_by contact with eye discharge from the infected person and transmitted_by congenital method. The infection causes eyelid to turn inward which makes eyelashes to scratch the cornea. (Human Disease Ontology, DOID_11265)

Genes (60):
LTB4R, GATB, LACRT, TGFBI, SOX3, PPP1R14C, EDNRB, LTF, ATAD1, MMP9, IL1B, LCN1, ATP1A4, ATP1A1, TMEM37, OSTF1, LHFPL1, SIGLEC12, PALM2AKAP2, TNF, ECI2, SCGB1D1, MMP12, S100A7, UBL4B,
HAMP, IL1A, PRR4, IL10, FNDC11, RASSF6, CCN2, MMP1, OR4K5, ATP1A3, OR4K2, OR4K1, MMP2, OR4C11, HARBI1, OR11H12, IL6, LYZL1, AQP2, POTEG, PAX6, TOR1B, FGF2, ZNF558, SIGLEC6,
KRT3, RTL4, C2orf69, SPARCL1, ENG, IFNG, MAGEH1, MMP7, OR4N2, OR4P4
